Transcription factor: NFATC4 (nuclear factor of activated T cells 4)
Species: Homo sapiens
Database: ChEA3, Enrichr query co-occurrence library
Content: the 300 genes that most often appear with the factor in gene lists submitted for enrichment analysis

Co-occurring genes (299):
COL1A1, MMP2, PXDN, BHLHE40, EGR1, LOXL1, HOOK2, NCOA3, PDGFRB, DDR2, DDIT4, COL5A1, FOS, COL6A2, JUN, MRC2, LRIG1, IGFBP5, IGFBP4, CDKN1A, HTRA1, MYL9, CCND1, GLI2, COL6A1,
BMP4, NOTCH3, GATD3, DLEC1, C1D, PDGFRA, FBLN2, FN1, GADD45B, AEBP1, APOE, FANCA, COL3A1, COL1A2, PTP4A3, TGFB3, MMP14, NYNRIN, FBLN1, ID3, CYP1B1, CXCL12, COL16A1, COL6A3, FSTL1,
AURKB, FGFR1, PRRX1, AHNAK, TIMP2, LTBP4, TGFBI, ETS1, ICAM1, CCDC80, DCN, ACTA2, HSPG2, PCOLCE, PLPP3, DUSP4, NID1, GSN, FBN1, ITGB5, ARL4C, TNS1, S100A4, VIM, OLFML3,
PTPRF, FZD1, VCAN, VEGFA, FLNC, EDN1, SPARC, ADGRA2, AXL, LGALS1, EPHA3, SULF1, FKBP10, SMAD3, TIMP3, SOX4, KLF4, MEST, SERPINF1, CELSR1, CXCR4, TGFB2, MYLK, HMOX1, THBS1,
IGFBP3, MYC, CEBPD, ABCA1, MCAM, SORBS3, LTBP1, COL12A1, SOCS2, TAGLN, TGFBR2, GAS1, EMILIN1, GATA2, MXRA8, SERPINH1, FYN, ID2, NDRG1, CCN2, TNC, CD248, AKAP12, LTBP3, ID1,
CDH11, TBX2, THBS2, LOXL2, SOX9, HHAT, ANTXR1, DPYSL2, CREB3L1, MFAP2, COL4A1, LOX, GDF15, COL5A2, EGFR, TMEM119, ZFP36L1, NR2F2, TSC22D3, RARG, SMIM29, RAB31, FAT1, SERPINE1, SOCS3,
FGFR2, SERPINE2, FHL2, LPAR1, WNT5A, ZFP36, LAMC1, BGN, COL18A1, SYNPO, CD44, HSPB1, NES, CCN1, COL14A1, ZCCHC24, TINAGL1, ADAMTS1, FZD2, GLI3, ADAMTS2, PDGFA, GADD45A, SATB1, JUNB,
SERPINB8, NFIA, SFRP1, IER3, EDNRA, NELL2, SERPING1, PCDH18, GJA1, SLIT1, UNC5B, RGS2, BMF, DDR1, FCGRT, IGFBP7, PGF, FST, MFAP4, PXMP2, CTDSP2, ALDOC, CAVIN1, SMAD6, CSF1,
CDKN1C, NR4A1, HMGA2, CSRP1, ARID5B, COLEC12, SOX2, PRSS23, MGP, TNS2, LAMB1, RCN3, ADM, IFITM1, LAMA4, FBLN5, CLU, EFEMP2, CCND2, ETV1, BCL2, P4HA2, PLTP, SCARA3, CXXC1,
ITGA11, NFKB2, SFRP2, SLC16A3, SGK1, DUSP6, LTBP2, SLC1A4, CCL2, ZMIZ1, DPYSL3, PTGS2, WWTR1, NFATC1, PPIC, TRIB3, MECOM, PKN1, EPAS1, TSPAN4, DHRS3, ERLN, MFGE8, LUM, TPM1,
MELTF, EPHA4, HOOK1, POSTN, DKK3, TGM2, RAI14, JAG1, FZD7, SPRY1, NR2F1, ANGPTL4, MDK, CEBPA, ITGA5, BAMBI, EBF1, TIAM1, IGFBP2, CXCL10, ANPEP, PLPPR3, CHD6, COL4A2, MYBL2,
HIC1, EPHB3, EHD2, BCL6, EFNA2, STAT1, TGFB1I1, PPARG, METAP1, PTGIS, EMP3, CACNA1A, NRP1, KANK2, CSPG4, ISLR, TRIB1, DUSP12, MUC1, TXNIP, P3H3, ENPP2, BOC, PMAIP1
